Organism: Homo sapiens
Source: Harmonizome dataset HMDB Metabolites of Enzymes
Set type: metabolite
Association: protein-metabolite associations by manual literature curation
Measurement: association by literature curation

Genes (34):
APOA4, LIPC, APOE, PNLIPRP1, LIPE, CPT2, APOA5, APOA1, CETP, PNLIP, SLC27A1, CPT1A, APOC3, APOB, CEL, LPL, DGAT2, CD36, LIPG, LIPF, PNPLA4, MOGAT1, MOGAT2, LIPA, CPT1B,
PNPLA3, PLB1, MGLL, MTTP, PNLIPRP2, MOGAT3, P4HB, DGAT1, CES1

Gene list: TG(22:1(13Z)/18:0/20:4(8Z,11Z,14Z,17Z))
Link: http://www.hmdb.ca/metabolites/HMDB51471
